Organism: Schizosaccharomyces pombe
Source: Gene Ontology annotations
Aspect: biological process
Evidence codes: IBA biological aspect of ancestor; IDA direct assay; IEA electronic annotation; IMP mutant phenotype

Genes annotated directly (1):
- gln1 (glutamate-ammonia ligase Gln1): involved in, IMP PMID:2900077; IDA PMID:7773104; IEA; IBA

GO term: L-glutamine biosynthetic process
The chemical reactions and pathways resulting in the formation of L-glutamine.
Identifier: GO:1901704
Synonyms: L-glutamine anabolism; L-glutamine biosynthesis; L-glutamine formation; L-glutamine synthesis
Parent terms: is a L-glutamine metabolic process; is a glutamate family amino acid biosynthetic process
